Organism: Caenorhabditis elegans
Source: WormEnrichr library GO Biological Process GeneRIF
Set type: genes linked to the term through PubMed papers that mention both

Genes (16):
scc-3, coh-4, top-2, him-6, coh-3, slx-1, smc-3, cyk-4, pch-2, wapl-1, rad-51, top-3A, ztf-8, nud-1, zen-4, glp-1

Gene set: mitotic recombination (GO:0006312)
